Organism: Homo sapiens
Source: Gene Ontology annotations
Aspect: biological process
Evidence codes: IBA biological aspect of ancestor; IDA direct assay; IEA electronic annotation; IMP mutant phenotype; ISS sequence or structural similarity; NAS non-traceable author statement; TAS traceable author statement

Genes annotated directly (18):
- ALDH7A1 (aldehyde dehydrogenase 7 family member A1): involved in, IDA PMID:31492851
- AP1AR (adaptor related protein complex 1 associated regulatory protein): involved in, IDA PMID:19706427; IEA
- AP2A1 (adaptor related protein complex 2 subunit alpha 1): involved in, NAS PMID:12036598
- AP4M1 (adaptor related protein complex 4 subunit mu 1): involved in, IMP PMID:20230749
- ATP9A (ATPase phospholipid transporting 9A): involved in, NAS PMID:30213940
- CORO7 (coronin 7): involved in, IMP PMID:24768539
- DOP1A (DOP1 leucine zipper like protein A): involved in, NAS PMID:31324769; IEA
- DOP1B (DOP1 leucine zipper like protein B): involved in, NAS PMID:30213940; IEA; ISS PMID:16301316
- EPS15 (epidermal growth factor receptor pathway substrate 15): involved in, IMP PMID:24768539
- GBF1 (golgi brefeldin A resistant guanine nucleotide exchange factor 1): involved in, IMP PMID:23386609
- KIF16B (kinesin family member 16B): involved in, ISS
- KLHL20 (kelch like family member 20): involved in, IMP PMID:24768539; IBA
- MON2 (MON2 regulator of endosome-to-Golgi trafficking): involved in, NAS PMID:30213940; NAS PMID:31324769; ISS
- RAB14 (RAB14, member RAS oncogene family): involved in, TAS PMID:15004230; IEA; ISS; IBA
- SORT1 (sortilin 1): involved in, IDA PMID:11331584; IBA
- SYS1 (SYS1 golgi trafficking protein): involved in, IBA
- VPS13A (vacuolar protein sorting 13 homolog A): involved in, NAS PMID:11381253
- VPS13C (vacuolar protein sorting 13 homolog C): involved in, TAS PMID:20081857

Complexes and other annotated entities (2):
- ATP9A-DOP1B-MON2, golgi transporter complex: involved in, NAS PMID:30213940
- DOP1A-MON2, golgi-endosome traffic complex: involved in, NAS PMID:31324769

GO term: Golgi to endosome transport
The directed movement of substances from the Golgi to early sorting endosomes. Clathrin vesicles transport substances from the trans-Golgi to endosomes.
Identifier: GO:0006895
Synonyms: Golgi to endosome vesicle-mediated transport; TGN to endosome transport; trans-Golgi to endosome transport
Parent terms: is a post-Golgi vesicle-mediated transport; is a cytosolic transport
